ZNF565 (zinc finger protein 565)
Homo sapiens, ChEA3 tissue library, urinary

Content: genes co-expressed with the factor in samples of this tissue

Co-expressed genes (300):
RPL21, SNHG32, ZBED8, C19orf48P, RFESD, SETP5, TMC5, USP12PX, ZNF324B, RPL12P39, REXO1L12P, PMS2P7, RP11-475E11.9, Z95114.7, AL022578.1, IGLVIV-65, AC004066.2, NMNAT1P5, RFPL4AP1, U91328.2, HES7, RP11-262M14.2, RP11-119H12.5, RP11-109L13.5, CTD-2006C1.13,
DIRC1, OR52J2P, RP11-1099M24.8, GXYLT1P2, SPATS1, RP11-493E3.2, PMS2P2, CH17-39B16.2, ZSWIM2, LA16C-306E5.1, FGF6, GNL3, RP11-701H24.9, AD000671.6, RP11-49P4.7, RPS3AP41, CTD-2554C21.1, FAM221B, AC104389.2, AC009517.2, BPIFA3, ABCB5, RP3-468K18.7, CENPCP1, CTD-2192J16.24,
CTD-2560C21.1, SAXO1, RP4-575N6.2, UST, RP4-808O4.2, CUL1P1, H2BC6, RBMX, CTD-2553L13.7, CYLC1, PPP1R26P4, AP000857.2, RP11-342F17.2, HSPE1P5, RP11-76E16.2, RP11-257K9.8, RPL23A, RP11-24M17.5, MTND2P16, TRAV13-2, RP11-66N5.2, RHOQP2, RP11-481H12.1, CTC1, RBM14-RBM4,
RP11-540D14.8, RP11-584P21.4, RP11-529A4.12, MARK2P6, ZNF75A, MAGED4, H3C6, AC005559.3, COQ10BP2, ETV2, RP3-407E4.3, C2CD4B, PAGE4, PROCA1, ZNF566, ZBED8L, RP11-210K20.6, RAC1P1, RP11-435I10.5, MTND4LP30, WRAP53, NOP58, RP5-890O15.3, C12orf57, OPALIN,
LIN37, HSPB3, RP11-236P24.1, RPE65, TTC33, SLU7, CCAR1, RPL21P120, GOLGA6B, CBX3P9, AL358852.1, NOP56, RP11-397J20.1, RP11-345J4.3, CDC5L, SEPTIN7P9, RP11-201K10.3, TRO, PDGFRL, UBAP2, ING1, RP11-196G11.1, DCLRE1C, FSCB, FDXACB1,
AC004980.7, CLDND2, SUMO2P17, CYP11B2, SCAND3, H2BC7, TCF3P1, Z83313.1, RP11-178C3.8, EEF1A1P33, AC078899.3, RTL1, C17orf78, TAF1D, ZNF628, DBP, CTD-3222D19.2, HES5, KNCN, FAM90A17, HOXD12, MRPL55, C19orf67, DKC1, AC104389.1,
SLC16A14, FAM86GP, CSKMT, AC010522.1, MRPS28, TMEM107, BORCS5, LNP1, MADCAM1, RPL15P3, TBC1D23, FSD2, KLF4P1, RP11-229P13.27, RP3-468K18.5, PABPC1P12, ZNF586, TPMTP1, RPL31P58, PHB1P19, SNHG33, GXYLT2, H4C9, RP11-490H24.5, TBX5,
BLTP3A, CTD-2515H24.1, CCNL1, RP11-564A8.4, TTC23, ZNF235, AC004386.4, SHF, RP11-383F6.1, CEP83, AC015688.3, ZNF790, RP11-54F2.1, H2BC15, H2AC8, ZNF35, DEFA3, ZNF507, ZNF184, IL17D, CTD-3092A11.1, C19orf44, C10orf105, TMSB15B, RPL17,
RP11-618N24.1, PELO, FERP1, MYF6, RAMAC, CASP5, FCGR2A, CSRNP2, CCDC59, CH17-270A2.2, ZNF614, GCNT7, ZBED4, C11orf91, AC000089.3, SLC22A10, HPGDS, TMEM267, EEF1A1P14, ZNF491, RPP30, RP11-1084J3.1, CSRP3, H4C15, TRMT5,
KLHL11, RANBP1, H1-12P, CCNK, RP11-345K20.2, SMAD5, VCPKMT, TMEM253, ZNF570, NDUFA9P1, CTD-2105E13.6, LEO1, NDUFS7, TEX22, FCF1P5, C8orf48, SENP3-EIF4A1, ZNF805, ANKRD34A, HTATSF1P1, RP11-259P6.3, FAM163B, FEM1B, SLFN12, ARHGAP11B,
SDR42E2, RP11-380I10.2, GXYLT1, RP11-628J14.1, MRPL37P1, H2BC10, SKIC3, ZNF551, HMGXB4, AOC4P, DCP2, SERPINE3, CYB5D2, C10orf88, PLAG1, RP11-211G3.2, ZSCAN29, CTD-3148I10.9, AFG2B, RPS2P4, HUS1, EID2B, SMIM13, HYAL3, LRRC37A3,
RNASEH1, ZNF830, PMS2P1, ZNF317, CCNT1, CTA-351J1.1, GTF2IRD1P1, ZNF543, RPL5P9, MAP1B, POP4, RP11-712B9.6, KRT18P38, HOXB1, ZNF734P, DDTP1, MAB21L1, ZNF417, RNF169, NPIPB7, ZNF256, ZNF284, CRYZP2, AC018892.9, DGKZP1
